# Sleep Initiation Dysfunction

Organism: Homo sapiens
Source: DisGeNET, curated associations
Class: Disease or Syndrome

Associated genes (4):
- ADORA2A (adenosine A2a receptor): score 0.30; CTD; 1 papers
- GABRB3 (gamma-aminobutyric acid type A receptor subunit beta3): score 0.30; CTD; 1 papers
- LMX1B (LIM homeobox transcription factor 1 beta): score 0.30; CTD; 1 papers
- MEIS1 (Meis homeobox 1): score 0.30; CTD; 1 papers

UMLS: C0751252
